Oligoarticular Arthritis
Homo sapiens, Enrichr library DisGeNET

Set type: genes associated with a disease
Resource: https://www.disgenet.org

Genes (11):
HLA-A HLA-C HLA-DRB1 IL10 IL1RN MBL2 PSMA6 RBM45 TNF TRBV20OR9-2 VTCN1
